TGS1 (Saccharomyces cerevisiae): relations recorded in curated interaction databases

TGS1 interacts with CCR4 (BioGRID) [PMID 29158339]; NOP58 (BioGRID) [PMID 11983179].